Gene set: Melioidosis
Species: Homo sapiens
Database: Enrichr library DisGeNET
Set type: genes associated with a disease
Resource: https://www.disgenet.org

Genes (25):
- ABCG2 (ATP binding cassette subfamily G member 2 (JR blood group))
- AMBP (alpha-1-microglobulin/bikunin precursor)
- ARG1 (arginase 1)
- CASP6 (caspase 6)
- CD14 (CD14 molecule)
- CPOX (coproporphyrinogen oxidase)
- GNE (glucosamine (UDP-N-acetyl)-2-epimerase/N-acetylmannosamine kinase)
- HRC (histidine rich calcium binding protein)
- HSPD1 (heat shock protein family D (Hsp60) member 1)
- IFNG (interferon gamma)
- IL10 (interleukin 10)
- IL18 (interleukin 18)
- IL1A (interleukin 1 alpha)
- IL1B (interleukin 1 beta)
- NLRC4 (NLR family CARD domain containing 4)
- NLRP3 (NLR family pyrin domain containing 3)
- NOD2 (nucleotide binding oligomerization domain containing 2)
- PTPN6 (protein tyrosine phosphatase non-receptor type 6)
- SERPINF2 (serpin family F member 2)
- TLR1 (toll like receptor 1)
- TLR2 (toll like receptor 2)
- TLR4 (toll like receptor 4)
- TLR5 (toll like receptor 5)
- TNF (tumor necrosis factor)
- TREM1 (triggering receptor expressed on myeloid cells 1)
